melas syndrome
Homo sapiens, Harmonizome dataset DISEASES Text-mining Gene-Disease Association Evidence Scores

OMIM mapping confirmed by DO. [SN]. (Human Disease Ontology, DOID_3687)

Set type: disease
Association: gene-disease associations from automated text-mining of biomedical literature
Measurement: association by text-mining

Genes (36):
- MTERF1 (mitochondrial transcription termination factor 1)
- NPTX2 (neuronal pentraxin 2)
- LARS2 (leucyl-tRNA synthetase 2, mitochondrial)
- KLHL17 (kelch like family member 17)
- POLG (DNA polymerase gamma, catalytic subunit)
- DARS2 (aspartyl-tRNA synthetase 2, mitochondrial)
- MT-ATP8 (mitochondrially encoded ATP synthase 8)
- SDF4 (stromal cell derived factor 4)
- TWNK (twinkle mtDNA helicase)
- NDUFA1 (NADH:ubiquinone oxidoreductase subunit A1)
- PLCE1 (phospholipase C epsilon 1)
- LARS1 (leucyl-tRNA synthetase 1)
- GDAP1 (ganglioside induced differentiation associated protein 1)
- CD2AP (CD2 associated protein)
- ACTN4 (actinin alpha 4)
- ASS1 (argininosuccinate synthase 1)
- TFAM (transcription factor A, mitochondrial)
- PC (pyruvate carboxylase)
- MFN2 (mitofusin 2)
- TRPC6 (transient receptor potential cation channel subfamily C member 6)
- RNASE2 (ribonuclease A family member 2)
- XRCC6 (X-ray repair cross complementing 6)
- GOLPH3 (golgi phosphoprotein 3)
- IKBKG (inhibitor of nuclear factor kappa B kinase regulatory subunit gamma)
- NPHS2 (NPHS2 stomatin family member, podocin)
- CS (citrate synthase)
- F2R (coagulation factor II thrombin receptor)
- AHSG (alpha 2-HS glycoprotein)
- PIDD1 (p53-induced death domain protein 1)
- INS (insulin)
- TYMP (thymidine phosphorylase)
- NPHS1 (NPHS1 adhesion molecule, nephrin)
- ERBB3 (erb-b2 receptor tyrosine kinase 3)
- TPO (thyroid peroxidase)
- GHRH (growth hormone releasing hormone)
- GCG (glucagon)
